Organism: Homo sapiens
Source: Probes & Drugs

Targets (4):
- CTSK (cathepsin K): covalent
- CTSL (cathepsin L): covalent
- CTSS (cathepsin S): covalent
- CTSB (cathepsin B): covalent

Compound: PD135385
